Organism: Homo sapiens
Source: MSigDB 2026.2.Hs, Human Phenotype Ontology

Members (29):
MSX1, LRP6, SUMO1, FGFR1, NEK1, IRF6, EDA, NAA80, RIC1, DLG1, EDARADD, TGFA, ARHGEF38, WNT10A, NECTIN1, COBLL1, GREM2, TP63, DLX4, PDGFRA, CDH1, KAT6A, BMP4, IKBKG, WNT10B,
PAX9, FGF3, ITPR3, ARHGAP29

Set: HP_PEG_SHAPED_MAXILLARY_LATERAL_INCISORS
Peg-shaped maxillary lateral incisors. A tooth crown with its mesial and distal sides converging or tapering toward the incisal edge causing severe reduction of mesiodistal diameter [https://orcid.org/0000-0002-9338-3017, PMID:31468724]
Exact source: HP:0006342
